TG(20:1(11Z)/18:1(11Z)/20:3(5Z,8Z,11Z))
Homo sapiens, Harmonizome dataset HMDB Metabolites of Enzymes

Link: http://www.hmdb.ca/metabolites/HMDB50472
Set type: metabolite
Association: protein-metabolite associations by manual literature curation
Measurement: association by literature curation

Genes (34):
- CPT1B (carnitine palmitoyltransferase 1B)
- CD36 (CD36 molecule (CD36 blood group))
- LIPA (lipase A, lysosomal acid type)
- CPT2 (carnitine palmitoyltransferase 2)
- CES1 (carboxylesterase 1)
- APOA1 (apolipoprotein A1)
- MOGAT1 (monoacylglycerol O-acyltransferase 1)
- MGLL (monoglyceride lipase)
- CPT1A (carnitine palmitoyltransferase 1A)
- MOGAT3 (monoacylglycerol O-acyltransferase 3)
- LIPG (lipase G, endothelial type)
- APOA4 (apolipoprotein A4)
- PNPLA4 (patatin like domain 4, phospholipase and triacylglycerol lipase)
- APOB (apolipoprotein B)
- APOE (apolipoprotein E)
- DGAT2 (diacylglycerol O-acyltransferase 2)
- P4HB (prolyl 4-hydroxylase subunit beta)
- PNLIPRP1 (pancreatic lipase related protein 1)
- LIPC (lipase C, hepatic type)
- CETP (cholesteryl ester transfer protein)
- LIPF (lipase F, gastric type)
- LIPE (lipase E, hormone sensitive type)
- LPL (lipoprotein lipase)
- PNLIP (pancreatic lipase)
- SLC27A1 (solute carrier family 27 member 1)
- PNLIPRP2 (pancreatic lipase related protein 2 (gene/pseudogene))
- APOC3 (apolipoprotein C3)
- PLB1 (phospholipase B1)
- MTTP (microsomal triglyceride transfer protein)
- CEL (carboxyl ester lipase)
- DGAT1 (diacylglycerol O-acyltransferase 1)
- PNPLA3 (patatin like domain 3, 1-acylglycerol-3-phosphate O-acyltransferase)
- APOA5 (apolipoprotein A5)
- MOGAT2 (monoacylglycerol O-acyltransferase 2)
